BILB-1941
Homo sapiens, Probes & Drugs

Targets (4):
- CYP1A2 (cytochrome P450 family 1 subfamily A member 2): biochemical pActivity 4.89
- CYP2C19 (cytochrome P450 family 2 subfamily C member 19): biochemical pActivity 5.54
- CYP2C9 (cytochrome P450 family 2 subfamily C member 9): biochemical pActivity 5.46
- CYP3A4 (cytochrome P450 family 3 subfamily A member 4): biochemical pActivity 5.02
